Gene list: pharyngeal muscle development (GO:0043282)
Species: Caenorhabditis elegans
Database: WormEnrichr library GO Biological Process GeneRIF
Set type: genes linked to the term through PubMed papers that mention both

Genes (27):
- atp-2 (ATP synthase subunit beta, mitochondrial)
- ceh-19 (Homeobox protein ceh-19)
- ceh-22 (Homeobox domain-containing protein;Homeobox protein ceh-22)
- csk-1 (Serine-threonine/tyrosine-protein kinase catalytic domain-containing protein;Tyrosine-protein kinase csk-1)
- daf-12 (Nuclear hormone receptor HR3;Nuclear hormone receptor family member daf-12)
- daf-5 (Ski protein homolog)
- eff-1 (Protein kinase domain-containing protein)
- eya-1 (Protein phosphatase eya-1)
- gpa-12 (Guanine nucleotide-binding protein alpha-12 subunit)
- gtl-2 (LSDAT_euk domain-containing protein)
- nep-1 (Neprilysin-1)
- nfi-1 (Nuclear factor I family protein)
- nfyb-1 (Nuclear transcription factor Y subunit nfyb-1)
- nfyc-1 (Nuclear transcription factor Y subunit nfyc-1)
- nhr-40 (Nuclear hormone receptor family member nhr-40)
- nuo-1 (NADH dehydrogenase)
- pha-4 (Defective pharyngeal development protein 4)
- pxn-1 (Peroxidasin homolog pxn-1)
- src-1 (Tyrosine protein-kinase src-1)
- src-2 (Tyrosine protein-kinase src-2)
- sup-37 (C2H2-type domain-containing protein)
- tbx-2 (T-box protein 2)
- tmc-1 (Transmembrane channel-like protein 1)
- ubc-9 (SUMO-conjugating enzyme UBC9)
- unc-37 (Transcription factor unc-37)
- vab-3 (Paired box protein 6 homolog)
- wrt-5 (Warthog protein 5)
